# MSH3

Organism: Homo sapiens
Source: Harmonizome dataset Pathway Commons Protein-Protein Interactions
Set type: interacting protein
Association: protein-protein associations from low-throughput or high-throughput protein-protein interaction data
Measurement: association by data aggregation

mutS homolog 3. The protein encoded by this gene forms a heterodimer with MSH2 to form MutS beta, part of the post-replicative DNA mismatch repair system. MutS beta initiates mismatch repair by binding to a mismatch and then forming a complex with MutL alpha heterodimer. This gene contains a polymorphic 9 bp tandem repeat sequence in the first exon. The repeat is present 6 times in the reference genome sequence and 3-7 repeats have been reported. Defects in this gene are a cause of susceptibility to endometrial cancer. [provided by RefSeq, Mar 2011] (NCBI Entrez Gene Database, 4437)

Genes (614):
AASS, ABCB7, ACOT8, ACTL6A, ADD3, ADNP, AKAP8, AKAP8L, ALDH18A1, ALDH1B1, ALKBH2, ALYREF, ANXA2, APOBEC3C, APTX, ARF4, ARHGEF2, ARID3A, ARID3B, ARL1, ASF1A, ASF1B, ASPH, ASS1, ATF2,
ATIC, ATP1A1, ATP2A2, ATP5F1C, ATP5F1D, ATP5MF, AZU1, BANF1, BARD1, BCR, BLM, BRCA1, BTAF1, C19orf53, C1QBP, CALR, CAMSAP3, CAPRIN1, CCAR1, CCDC59, CCDC86, CCN1, CCT2, CCT3, CCT4,
CCT5, CCT6A, CCT8, CDH1, CDK1, CELF2, CENPV, CEPT1, CGGBP1, CHD4, CHTF18, CIRBP, CMAS, CMSS1, CNBP, COA5, COLGALT1, COPG1, COPG2, CRCP, CSDE1, CSE1L, CSTF1, CSTF3, CTCF,
CTSG, DAZAP1, DBR1, DCAF10, DDB1, DDB2, DDX1, DDX18, DDX20, DDX28, DDX3X, DDX5, DDX52, DDX56, DDX6, DECR2, DEK, DHX15, DHX9, DIMT1, DIS3L2, DLD, DLST, DMAP1, DNAJA2,
DNAJA3, DNAJB6, DNAJC9, DPM1, DR1, DRAP1, DUS3L, DYNC1H1, EEF1G, EFTUD2, EIF3E, EIF3I, EIF4A1, EIF4ENIF1, EIF4H, ELAVL1, ELF1, ELP1, EMD, EME1, ENO1, EP400, EPB41, EPB41L2, EPB41L5,
ERCC1, ERCC3, ERCC4, ERI1, ETFA, EWSR1, EXO1, EXOSC1, EXOSC10, EXOSC2, EXOSC4, EXOSC5, EXOSC6, EXOSC7, EXOSC9, FANCD2, FARP1, FBL, FBXW7, FBXW8, FGFBP1, FN1, FOXK1, FOXK2, FTSJ3,
FUBP1, FUBP3, FUS, G3BP1, G3BP2, GANAB, GCDH, GCN1, GDF15, GFAP, GID8, GLUD1, GPATCH4, GTF2I, GTF3C1, GTF3C2, GTF3C3, GTF3C4, H1-0, H1-1, H1-10, H1-2, H1-3, H1-4, H1-5,
H2BC1, H2BC13, H4C6, HACL2, HADHB, HASPIN, HDAC1, HDAC2, HELLS, HIGD1A, HMGA1, HMGA2, HMGB1, HMGB2, HMGB3, HNF1A, HNRNPA0, HNRNPA1, HNRNPA2B1, HNRNPA3, HNRNPAB, HNRNPC, HNRNPD, HNRNPDL, HNRNPF,
HNRNPH1, HNRNPK, HNRNPL, HNRNPM, HNRNPR, HNRNPU, HP1BP3, HSPA1B, HSPA7, HSPA8, HSPA9, HSPB1, HSPD1, HSPH1, HUS1, HUWE1, IDH3A, IDH3B, IDH3G, IFI16, IGF2BP1, IGF2BP2, IGF2BP3, IMPDH2, IPO13,
IPO4, IPO7, IPO9, IQGAP1, IQGAP2, IQGAP3, IRAK1, IRS4, KATNB1, KCNAB2, KHSRP, KIFC1, KLF16, KPNA1, KPNA2, KPNA4, KPNB1, LAMA5, LIG3, LIN28B, LLGL2, LMNA, LONP1, LRPPRC, LRRC1,
LRRC59, LSM14A, LSM14B, LSM2, LTO1, LUC7L2, LYZ, MACF1, MAP4, MAPKAP1, MARCKS, MARK2, MARS1, MAX, MAZ, MCM2, MCM7, METTL17, MGME1, MGMT, MICU2, MLH1, MMS19, MNDA, MOGS,
MORF4L2, MPG, MPO, MRE11, MRPL16, MRPS12, MRPS2, MRPS22, MRPS23, MRPS28, MRPS34, MRPS9, MSH2, MSH6, MSI2, MTREX, MUS81, MYBBP1A, MYC, MYO5C, MYO9A, MYO9B, NAP1L1, NAT10, NDUFA5,
NDUFA8, NDUFS1, NDUFS2, NDUFS3, NEK9, NFAT5, NOL7, NONO, NOP16, NOP53, NOP56, NOP9, NUCLEOLIN, NUP133, NUP153, NUP188, NUP50, NUSAP1, NXF1, OAT, OGDH, OTUD7B, P4HA1, PABPN1, PARP1,
PARP2, PATL1, PCBP1, PCBP2, PCNA, PEG10, PELO, PES1, PGAM5, PLK1, PLOD3, PMS2, PNKP, PNMA2, POLB, POLD1, POLDIP3, POLE, POLG, POLG2, POLR1A, POLR1C, POLR1D, POLR2A, POLR2B,
POLR2E, POLR2H, POLR3A, POLR3B, POLR3C, POLR3D, POLR3E, POLR3F, POLR3H, POLRMT, POU2F1, PPIA, PPP1CA, PPP6C, PPT1, PRKDC, PRPF19, PRPF6, PSIP1, PSMA1, PSMA2, PSMA3, PSMA4, PSMA5, PSMA7,
PSMB1, PSMB3, PSMB4, PSMB5, PSMC1, PSMC2, PSMC3, PSMC4, PSMC6, PSMD2, PSMD3, PSMD4, PSME4, PTBP1, PTGES2, PTPN14, PTRH1, RAD1, RAD50, RAD9A, RAF1, RALY, RANBP2, RBBP4, RBM14,
RBM28, RBM3, RBM39, RBM4, RBM42, RBMS1, RBMX, RCHY1, RCOR1, RECQL, REPIN1, RFC1, RFC2, RFC3, RFC4, RFC5, RNASE3, RNASEH1, RNGTT, RNH1, RNMT, RPA1, RPA2, RPA3, RPA4,
RPL17, RPL18, RPL19, RPL21, RPL22, RPL23, RPL23A, RPL24, RPL26, RPL26L1, RPL27, RPL27A, RPL31, RPL32, RPL35, RPL36A, RPL37, RPL38, RPL4, RPL5, RPL7A, RPL8, RPN1, RPN2, RPP30,
RPS10, RPS11, RPS13, RPS14, RPS15A, RPS17, RPS18, RPS2, RPS23, RPS24, RPS25, RPS26, RPS27, RPS28, RPS29, RPS3, RPS3A, RPS4X, RPS4Y1, RPS4Y2, RPS6, RPS7, RPS8, RPS9, RPUSD3,
RSL1D1, RTCB, RTRAF, RUVBL1, RUVBL2, SARS1, SART1, SATB1, SCAF11, SEC61A1, SERBP1, SET, SF3B1, SF3B2, SF3B3, SFPQ, SHOC2, SIN3A, SKP1, SLC25A1, SLC25A11, SLC25A12, SLC25A13, SLIRP, SLIT2,
SLX1B, SLX4, SLX4IP, SMARCA1, SMARCA2, SMARCA4, SMARCA5, SMARCAD1, SMARCAL1, SMARCC1, SMARCC2, SMARCD1, SMARCE1, SMC1A, SMC2, SMC4, SNRNP200, SNRPA1, SNRPB2, SNRPD2, SNRPD3, SOX15, SOX9, SPATS2L, SPTLC1,
SQOR, SQSTM1, SRP14, SRP9, SRSF1, SRSF2, SRSF3, SRSF4, SRSF5, SRSF6, SRSF7, SSB, SSBP1, SSR4, SSRP1, SUB1, SUCLG1, SUPT16H, SYCP2, SYNCRIP, SYNE1, TARDBP, TCP1, TDP1, TERF2,
TERF2IP, TEX10, TFAM, TFPI, THAP11, THRAP3, THYN1, TIA1, TIAL1, TMEM214, TMPO, TOP1, TOP2A, TOP3A, TPI1, TRIM28, TRMT112, TRMT1L, TRMT6, TRMT61A, TRRAP, TSLIG2, TSLIG3A, TSLIG3B, TSPYL1,
TTC27, TTN, TUBA4A, TUBG1, TUBGCP2, U2AF1, U2AF2, U2SURP, UBA52, UBC, UBE3C, UBR2, UHRF1, USP10, USP7, WDR77, WRN, XPA, XPO1, XPO5, XPOT, XRCC1, XRCC4, XRCC5, XRCC6,
XRN1, XRN2, YBX1, YBX3, YWHAB, YWHAE, YWHAQ, ZC2HC1A, ZC3H15, ZC3HAV1, ZFP91, ZNF121, ZNF281, ZNF787

Link: http://www.ncbi.nlm.nih.gov/gene/4437
